intrahepatic bile duct development
Danio rerio, FishEnrichr library Phenotype GeneRIF

Set type: genes linked to the term through PubMed papers that mention both

Genes (14):
cdk5, cldn15lb, id2a, ifng1, ifng1r, jag1b, jag2b, nf2b, notch1a, onecutl, shbg, sox9b, trappc11, vps18
